# SKMEL3 SKIN

Organism: Homo sapiens
Source: Enrichr library Cancer Cell Line Encyclopedia
Set type: genes highly expressed in a cancer cell line relative to other lines
Resource: https://portals.broadinstitute.org/ccle/home

Genes (181):
DDB2, RANBP10, CLCN7, WDR91, TEX41, C9orf43, PCYT2, DDX25, AP5Z1, KCNJ13, H1-9P, TBC1D20, BIN3, ASPA, LSMEM1, LOC340357, ZNF697, MGC16025, LGI3, DCT, BCAN, CDH7, SLAMF9, TNFRSF14, HSF4,
OR2J2, SNX8, UBAP1L, GPR143, HOXD13, APOLD1, OR7D2, MLIP, TBC1D16, MMP8, SPTA1, PHACTR1, ZNF749, S100B, IL17D, GPAT4, SCAND2P, PLXNB3, LOC401431, RNF148, PCDHB8, UFSP1, PMEL, LOC151534, CPB2,
PCDHA3, DEFB126, CHRM1, CCL18, LRGUK, LOC100505592, ACP5, SEMA6A, FBXO22, ATOX1, TRIM51, RHOJ, NR4A3, DSTYK, LINC00520, FAM167B, LOC645591, CPN1, LOC100505564, MAD1L1, LOC386597, PLXNC1, HERC2, PI15, ITGA7,
LOC340037, ACOT8, LINC00597, TRIM63, MRPL44, ITPKB, KCNIP3, CRYAB, OCA2, FGFBP2, ATOH8, ZNF557, LINS1, LOC285000, MCF2, MC1R, CERT1, SLC5A4, SOX10, PMP2, SRRM3, LZTS1, IFNA6, SLC45A2, GZF1,
XK, AMBN, BAIAP2L2, SLC66A1, RGS12, SLC39A12, SLC26A4, KRTAP7-1, FLACC1, TGFBRAP1, IGSF11, FYCO1, ABCB5, DUSP15, CYP27A1, CAPN3, LINC01588, MITF, MLANA, LOC401320, FABP7, DIPK1C, ALX1, SYT14, KRT27,
CASQ2, TYR, LINC00518, CLN8, ROPN1, PLP1, RENBP, FMN1, ATP6V1F, FBXO44, CA14, LOC100131067, FOLH1, ATP7A, PAX3, UCN2, TBC1D7, MMP17, SFTPC, ICOS, LINC02693, LOC388780, IDH3B, ABCB4, SNCA,
TSPAN10, IGSF5, TTLL6, NEURL2, CDS2, LOC100287813, SHC4, PCDHB6, HOXB13, EDNRB, TPCN2, LINC00473, SLC38A7, PLCG1, MUC7, HYKK, ABCG5, CTSK, OSTM1, TMEM140, LOC100127888, LOC100505500, SLC37A2, ZNF197, BEST1,
LOC100507039, SGCD, RTF2, LOC100506115, UNC45A, PAX1
